Organism: Homo sapiens
Source: DisGeNET, all sources
Class: Neoplastic Process

Score below 0.1, mostly text-mined (7):
- CD19 (CD19 molecule)
- CXCR4 (C-X-C motif chemokine receptor 4)
- MS4A1 (membrane spanning 4-domains A1)
- CD22 (CD22 molecule)
- CHM (CHM Rab escort protein)
- TNFRSF9 (TNF receptor superfamily member 9)
- KRT20 (keratin 20)

Disease: Diffuse large B-cell lymphoma recurrent
UMLS: C0855111
